Organism: Canis lupus familiaris
Source: Gene Ontology annotations
Aspect: molecular function
Evidence codes: IEA electronic annotation; ISS sequence or structural similarity

Genes annotated directly (1):
- CYP21A2 (cytochrome P450c21): enables, IEA; ISS

GO term: 17-hydroxyprogesterone 21-hydroxylase activity
Catalysis of the reaction: 17alpha-hydroxyprogesterone + O2 + reduced [NADPH--hemoprotein reductase] = 11-deoxycortisol + H+ + H2O + oxidized [NADPH--hemoprotein reductase].
Identifier: GO:0103069
Parent terms: is a steroid 21-monooxygenase activity
